GO term: chondroitin sulfate proteoglycan binding
Species: Macaca mulatta
Database: Gene Ontology annotations
Description: Binding to a chondroitin sulfate proteoglycan, any proteoglycan containing chondroitin sulfate as the glycosaminoglycan carbohydrate unit.
Identifier: GO:0035373
Parent terms: is a proteoglycan binding
Aspect: molecular function
Evidence codes: IEA electronic annotation

Genes annotated directly (1):
- PTPRF (protein tyrosine phosphatase receptor type F): enables, IEA
